HES7 (hes family bHLH transcription factor 7)
Homo sapiens, ChEA3 tissue library, heart

Content: genes co-expressed with the factor in samples of this tissue

Co-expressed genes (300):
ATAD2 ZNG1C LIPI TCF23 BSND FLG2 ZNG1F CFAP20DC TMEM151B CD84 RC3H1 ZNG1A ZNG1E ZNG1B EXOSC1 TUBD1 KLHL28 LSM5 DTWD2 ITGA2B SNX29 ARID5A RSRC2 SLCO1A2 ARCN1
RPLP0P2 CDON MORN4 SYT11 RASL10B LIN28B WDPCP SLC28A2 PLCE1 TRIM44 SCAND3 RP11-286N22.8 SIRT5 FLOT2 ADSL CNOT2 MAU2 ATG9A POGZ BTG2 ADCY6 RAB21 CCNL1 ATP5MC3 TMEM107
ZNF75A NPM1P14 AB019438.66 ABC12-47043100G14.2 ABC8-43014700C16.1 ABC9-43961700F1.1 ABHD17AP7 AC004386.3 AC005040.3 AC005042.1 AC005176.3 AC005626.3 AC005794.1 AC006070.12 AC006133.3 AC006335.10 AC006445.1 AC006499.9 AC007064.29 AC007136.1 AC007322.3 AC007322.5 AC007967.2 AC008622.1 AC008641.1
AC008746.10 AC008984.5 AC008984.6 AC009121.1 AC009237.13 LINC03052 AC009237.6 AC009480.4 AC009491.1 AC009518.3 AC009892.2 AC009969.1 AC010086.5 AC010141.1 AC010141.6 AC010141.8 AC010154.2 AC010518.2 AC010518.3 AC011380.1 AC012363.1 AC015818.6 AC016734.1 AC018902.1 AC019185.3
AC022210.1 AC023274.4 AC026449.1 AC037482.2 AC055866.1 AC063956.1 AC063956.2 AC069499.1 AC073130.2 AC078974.2 AC079150.2 AC083939.1 AC087651.1 AC090955.5 AC091304.1 AC092580.2 AC092628.3 AC096649.1 AC097463.1 AC097463.2 AC098784.1 AC103563.5 AC104581.1 AC105009.1 AC106883.1
AC107399.1 AC113618.2 AC114755.2 AC114973.1 AC133104.2 AC134915.1 AC135999.2 AC136352.1 AC136616.3 AC137675.1 AC151960.1 ADAM20P2 ADAM20P3 AE000660.21 AF196972.10 AF213884.1 AGPAT5P1 AL031601.4 AL049872.1 AL135842.1 AL138751.1 AL158839.1 AL162426.1 AL356135.1 AP000350.7
AP000350.8 AP000362.1 AP000457.2 AP000648.3 AP000705.6 AP000859.4 AP000860.2 AP000949.1 AP001506.1 AP001888.1 AP006288.1 ARAFP2 ARL2BPP10 ATP5F1EP1 AZU1P1 B4GALNT2P1 BECN1P2 BMP6P1 BPY2 BPY2B BPY2C BRK1P2 BTBD7P2 BTG4P1 C2orf69P3
C2orf69P4 CCND3P2 CDY11P CDY12P CDY13P CDY15P CDY17P CDY1B CDY20P CDY2B CDY8P CEND1P1 CFTRP2 CH17-184J24.2 CH17-184J24.3 CH17-184J24.4 CH17-184J24.5 CH17-220P3.1 CH17-220P3.2 CH17-220P3.3 CH17-223I5.10 CH17-223I5.7 CH17-60O17.4 CH17-60O17.6 CH507-42P11.1
CHEK2P3 CHEK2P5 CIR1P3 CLUHP1 CLUHP11 COL11A2P1 COTL1P2 COX6B1P7 CR759815.1 CR847794.1 CRIP1P1 CRYGGP CST12P CT45A8 CT45A9 CT476828.1 CT476828.10 CT476828.11 CT476828.12 CT476828.13 CT476828.14 CT476828.15 CT476828.16 CT476828.17 CT476828.18
CT476828.19 CT476828.2 CT476828.22 CT476828.23 CT476828.24 CT476828.25 CT476828.3 CT476828.4 CT476828.6 CT476828.7 CT476828.8 CT476828.9 CT47A1 CTB-147N14.7 CTB-23I7.2 CTB-60E11.12 CTB-83J4.3 CTC-258N23.3 CTC-281M20.3 CTC-360J11.6 CTC-360J11.7 CTD-2020P22.1 CTD-2031P19.4 CTD-2054H24.1 CTD-2057J6.1
CTD-2132H18.5 CTD-2194M22.1 CTD-2230M5.1 CTD-2267G17.2 CTD-2272G21.3 CTD-2345H1.1 CTD-2356P16.6 CTD-2526A2.6 CTD-2526L21.2 CTD-2564P9.3 CTD-2579N5.4 CTD-3051L14.14 CTD-3073N11.7 CTD-3216D2.4 CU104787.1 CXorf51B CYCSP30 CYP2C59P CYP4F36P DEFA10P DEFA11P DEFB104A DEFB104B DEFB105B DEFB106A
DEFB106B DEFB108D DEFB110 DEFB113 DEFB114 DEFB116 DEFB117 DEFB121 DEFB127 DEFB128 DNAJC19P2 DNAJC19P3 DNM1P30 DNM1P50 DUX4L1 DUX4L12 DUX4L13 DUX4L2 DUX4L20 DUX4L21 DUX4L22 DUX4L23 DUX4L24 DUX4L29 DUX4L3
